MTA1 (metastasis associated 1)
Homo sapiens, TFLink, small-scale evidence

Targets (27):
- ALOX15 (arachidonate 15-lipoxygenase): inferred by curator [TRRUST]; PMID 29087512, 19198625
- BCAS3 (BCAS3 microtubule associated cell migration factor): chromatin immunoprecipitation assay, inferred by curator [ReMap, TRRUST]; PMID 29126285, 29087512, 16617102
- BCL2L1 (BCL2 like 1): inferred by curator [TRRUST]; PMID 29087512, 11948399
- BMAL1 (basic helix-loop-helix ARNT like 1): inferred by curator [TRRUST]; PMID 24089055, 29087512
- BRCA1 (BRCA1 DNA repair associated): chromatin immunoprecipitation assay, inferred by curator [GTRD, ReMap, TRRUST]; PMID 29126285, 29087512, 17922032, 27924024
- CDH1 (cadherin 1): chromatin immunoprecipitation assay, inferred by curator [ReMap, TRRUST]; PMID 29126285, 29087512, 24424621, 18719363
- CDKN2A (cyclin dependent kinase inhibitor 2A): inferred by curator [TRRUST]; PMID 21555589, 29087512
- EGFR (epidermal growth factor receptor): inferred by curator [TRRUST]; PMID 29087512, 11948399
- EHMT2 (euchromatic histone lysine methyltransferase 2): inferred by curator [IntAct_via_DoRothEA]; PMID 26028330, 24234451
- EPHA2 (EPH receptor A2): inferred by curator [TRRUST]; PMID 29087512, 22184117
- ESR1 (estrogen receptor 1): inferred by curator [TRRUST]; PMID 29087512, 11146623, 24413532
- FZR1 (fizzy and cell division cycle 20 related 1): inferred by curator [TRRUST]; PMID 29087512, 24424621, 18719363
- HDAC1 (histone deacetylase 1): inferred by curator [TRRUST]; PMID 23791785, 29087512
- ITGB3BP (integrin subunit beta 3 binding protein): inferred by curator [TRRUST]; PMID 15254226, 29087512
- MMP9 (matrix metallopeptidase 9): inferred by curator [TRRUST]; PMID 29087512, 12431981
- MNAT1 (MNAT1 component of CDK activating kinase): inferred by curator [TRRUST]; PMID 29087512, 12527756
- MTA3 (metastasis associated 1 family member 3): chromatin immunoprecipitation assay, inferred by curator [FANTOM4_via_DoRothEA, IntAct_via_DoRothEA, ReMap, TRRUST]; PMID 29126285, 24234451, 15169784, 18719363, 20211142, 26028330 and 1 more
- MYC (MYC proto-oncogene, bHLH transcription factor): chromatin immunoprecipitation assay, inferred by curator [ReMap, TRRUST]; PMID 29087512, 29126285, 12431981
- NANOS2 (nanos C2HC-type zinc finger 2): inferred by curator [TRRUST]; PMID 20022949, 29087512
- NOS2 (nitric oxide synthase 2): inferred by curator [TRRUST]; PMID 20022949, 29087512
- PTEN (phosphatase and tensin homolog): chromatin immunoprecipitation assay, inferred by curator [ReMap, TRRUST]; PMID 29087512, 22700976, 29126285
- RNF144A (ring finger protein 144A): inferred by curator [TRRUST]; PMID 22184113, 29087512
- SMAD7 (SMAD family member 7): chromatin immunoprecipitation assay, inferred by curator [ReMap, TRRUST]; PMID 22841502, 29087512, 29126285
- SNAI1 (snail family transcriptional repressor 1): chromatin immunoprecipitation assay, inferred by curator [ReMap, TRRUST]; PMID 29087512, 29126285, 18719363
- SNAI2 (snail family transcriptional repressor 2): inferred by curator [TRRUST]; PMID 29087512, 18719363
- SUMO2 (small ubiquitin like modifier 2): inferred by curator [TRRUST]; PMID 21965678, 29087512
- TFF1 (trefoil factor 1): chromatin immunoprecipitation assay, inferred by curator [ReMap, TRRUST]; PMID 29087512, 29126285, 12431981
